# P35226 (part 4 of 11)

Organism: Homo sapiens
Source: GTRD 20.06
Method: at least one ChIP-seq meta-cluster of the factor in the promoter, -1000 to +100 bp from the transcription start site

Bound genes, continued:
DHRS4-AS1, SMYD5, ENSG00000264245, ENSG00000283023, RN7SL582P, AC026471.3, MIR153-1, AC025437.5, ENSG00000257658, KIRREL3, SMG9, RPS27L, LAMTOR1, RPL34P12, MAP2K2, GRB7, POLR2M, AC008537.4, WDR53P1, RPL6, ENSG00000253677, PIERCE1, CORO6, NDUFA11, ENSG00000278886,
GUCY2GP, WWC2-AS1, JTB-DT, ZBTB43, PALM2AKAP2, ENSG00000256640, CCER1, NR2F2-AS1, DCUN1D2, AC055717.2, RN7SL18P, ITFG2-AS1, EXOC3L4, RN7SL47P, AFAP1L1, POTEC, MT-TF, MIR3591, ZNF264, MIR5691, AIMP2, ENSG00000280089, OBI1, LOC102724019, ENSG00000279176,
LINC00310, OR1J1, ENSG00000232380, RN7SL668P, NR2F1, LOC105373888, ENSG00000271681, ENSG00000272822, LARP6, XAB2, NCR3, HSD17B6, AL772337.2, ENSG00000280571, PTPN1, LOC100505942, LOC124900324, ENSG00000280778, ENSG00000237854, FRMPD1, RBISP5, ENSG00000253808, BATF3, HPCA, ENSG00000259155,
MAP3K1, EML3, ENSG00000234502, ENSG00000219806, THAP3, SALL3, PCMTD1, TRGJ2, HOXA2, GAS7, COPS8-DT, ENSG00000237493, ZNF239, E2F3-IT1, LINC02980, ENSG00000253385, ENSG00000237669, MTCO3P46, HSD52, NUDT15, ENSG00000226570, UFM1, GLIPR1L1, EP300, CPVL,
MAP3K20, BCAS3-AS1, OAS3, AC044839.2, FOXRED2, RGS3, LINC02710, ENSG00000235303, AK3, CRYM, LINGO4, LDAH, ENSG00000265126, PGRMC1, OPN1SW, LOC105369736, FBXO34, TRABD-AS1, PELI2, MKNK1-AS1, CLC, TM2D1, RBBP4, TMT1A, ENSG00000277072,
AC018755.1, RAD51, AC008736.2, IFIT2, LYRM2, TINF2, ENSG00000266647, FILIP1L, PLAAT5, ENSG00000258571, ABHD4, ENSG00000240122, C17orf75, SCARNA20, ENSG00000279497, AC005832.1, FHOD3, UQCC5, AL008638.6, ENSG00000213036, ENSG00000256407, KLLN, AL121944.1, SQSTM1, AC011815.1,
ATXN2, FOXN2, AF111167.1, CYTH2, LOC107984399, TAF4, CAVIN3, ENSG00000235911, TMEM265, TUFM, RPL10AP7, LINC00896, MED20, ENSG00000227497, ZNF799, GOLGA2P5, RCL1, PCDHGA7, HIPK3, AC026979.3, CSKMT, AC005999.1, S1PR4, AARS1, ZNF189,
AC091736.1, TAF11L12, RN7SL520P, ENSG00000254732, HTR1A, CCDC144CP, CSH2, SEPTIN1, AL133499.1, AL589765.4, HEATR9, SNORD115-37, SDAD1-AS1, RPGRIP1L, PRCD, SDK2, NOP2, RPN2, ENSG00000281162, RPS8P9, LOC101927605, URB2, CNKSR1, OR51C1, UPRT,
ZBED8, MSH6, ENSG00000221571, RN7SKP52, ENSG00000239218, RPLP1P10, KHNYN, NOX4, ENSG00000267317, RERG, PTPN21, MUC12-AS1, MIR22HG, ENSG00000235912, SBF2, GBA1, APPBP2, ARMH3, FGF6, KIF14, ENSG00000196951, ALKBH2, LOC124904152, PDE7B-AS1, SLA2,
SPATA6L, SYNDIG1L, POLR2G, ENSG00000219682, UBL5P1, DPH5, ALDH1A2, ENSG00000260714, ENSG00000277599, SFI1, ENSG00000270849, TMEM132D-AS2, CCDC142, AL031665.2, CDC26, SYT12, GRK5-AS1, CDK8P1, ENSG00000266397, NANOGP6, RPL37AP9, SNORA15, CDK4, ENSG00000230994, TMEM42,
RNU6-834P, CLDN20, UBXN4, ABCC5, C2CD2, TMSB4X, C18orf54, AL157414.1, RN7SL706P, ALOXE3, MIR6728, AC092376.2, ARV1, ENSG00000176343, ZNF217, ASTN1, LGI2, ENSG00000267518, ENSG00000263307, ANKRD9, PLCG1, CDR2L, DPYSL4, LOC124907890, ODF1,
AF099810.1, HAL, CAV2, ENSG00000249838, ENSG00000240695, LHFPL7, OSCP1, FHIP1B, GFRA1, NME7, CCDC43, ENSG00000229485, IGLV3-7, OR51Q1, PPIAP56, PFKL, RHOD, PMPCA, ENSG00000226057, C3orf62, PIKFYVE, HSPD1P5, BRD7P2, BPNT2P1, AL355922.4,
FBH1, LINC00383, CTXN2, RNU6-8, OTUD7B, GTF2H4, SLC2A4, MIR4269, BAG4, ELOA, PHACTR2-AS1, AC006017.1, ABHD14A-ACY1, HMBOX1, CCDC12, AF186192.1, ATRX, AL023806.1, ADAMTS3, PAK1, RPS6KA2-IT1, LOC124900470, ARL16, KCTD15, ENSG00000229165,
ITLN1, ENSG00000248138, ZNF652, ZNF710, AC064807.3, PER2, MED4, AC006538.3, ENSG00000258175, RNU7-176P, MAFA, ITIH2, RBPMS2, ENSG00000242588, GATA4, ENSG00000250740, RPL9, NEXN, MAST1, TBX19, AC139491.3, ENSG00000213091, ENSG00000281889, ACVR1B, PDZD7,
RETREG1, TIAM2, ADA, DTNBP1, ENSG00000271538, KCTD4, ENSG00000225297, CCDC180, AC091769.2, FUT4, ENSG00000235818, ANKRD42-DT, CECR2, RAPGEF6, RRAD, ENSG00000228953, LMNB2, ENSG00000259161, B3GAT1-DT, TGM7, AC016526.4, AL162431.1, UQCC1, ENSG00000258073, SNORD93,
GSTCD, ENSG00000250384, AC106745.1, GALNS, TRMT112P5, VN1R103P, ABCF2P2, HOOK3, ICMT, SLC25A19, RPS8P8, EIF3F, YPEL5P4, AC011509.2, AF131216.4, OR51I2, CAPS2, ENSG00000257802, ST3GAL6, JAZF1, B3GALT6, RNU6-1231P, ENSG00000213174, AC004477.3, CNR1,
COQ7, LINC01527, AREL1, ENSG00000223646, SELPLG, CCL17, LOC101927687, SYNE4, COPS3, ENSG00000215811, DDX1, ELP4, ENSG00000272068, OR10G7, KRT89P, CCDC39-AS1, AC245884.10, AC004706.1, ENSG00000126861, KIF5C, SLC25A33, PKIA-AS1, SNORD34, VANGL2, RPS6KA6,
LINC02669, TP53AIP1, METTL6, TLE6, ATAD2, TRUB2, OS9, BPI, AC005332.4, ARPC1B, ENSG00000213683, NUBP1, LYSMD4, ENSG00000234016, AC125257.1, MYL6B, NOL4L-AS1, YAE1, SNX12, RNU6-121P, ENSG00000251680, AC024614.4, H4C1, ENSG00000250756, PDP2,
FKBP1C, RPLP0P2, GPX4, KCTD11, FARP1, ENSG00000217862, SPACDR, ENSG00000277406, LMNTD1, RNU6-955P, HOXA11, ENSG00000263312, ENSG00000248180, SHISA9, GPD2, SBSPON, CXCL2, AP000786.1, ENSG00000244124, AL359237.1, TMEM185B, IGHV1-17, KCNC4, RORC, ENSG00000232208,
PTPRU, ENSG00000257865, ENSG00000256209, ISY1-RAB43, ADAM22, AC083864.1, PPATP1, HS3ST3A1, ENSG00000259333, VSTM4, ENSG00000266184, SLCO2B1, CYP2U1-AS1, DBX2, TSPAN31, ZNF223, CMPK2, KRTAP5-14P, PSPH, ENSG00000266994, NDUFA7, ENSG00000277227, RGS18, RYK, AL035420.3,
IMPA1, AL592146.1, EXD1, ZBTB49, TRIM11, ENSG00000255992, NDUFAF2, ENSG00000279935, ENSG00000245261, XPO4, ENSG00000244171, AL133396.2, STAT5A, NXPE3, CPAMD8, ENSG00000237740, ENSG00000254884, WDR91, SNX31, PAGE3, ATG9B, ENSG00000254727, LINC02955, HCG20, FP325332.1,
ENSG00000234983, FHAD1, ENSG00000277764, GRHL2, PMPCB, ENSG00000204003, MIR6781, RPL23AP23, IGKV3OR22-2, RNU6-9, LINC01124, IL6ST, ENSG00000234811, APC, AC015871.4, SHCBP1, GRM6, PPP6R1, REPS1, COA4, PTPN22, SYNJ2BP-COX16, ENSG00000240050, HSPBAP1, LOC100419512,
PIK3R2, OTUD6A, AL590438.1, AC009803.3, KCTD10, C10orf143, MARCHF11, RNU6-618P, LRRC14, ERFL, TMEM145, NINL, ABCA4, RMST, RN7SL261P, AC018521.4, HOXA10, ENSG00000224097, FTO, ENSG00000231546, MIR122HG, IRS1, SH3RF3, LINC01257, ENSG00000279824,
ENSG00000241572, TYSND1, ATXN1, RPL14, RNA5SP359, TSPY26P, AC124283.1, ENSG00000241695, AC090358.1, SCARNA18B, ENSG00000266283, LNCARSR, ENSG00000235655, PDXDC1, MYL6, THEMIS2, CCSER1, TTC3, S100A13, RN7SKP114, ENSG00000271101, NEK4, BMP1, RPP14, CACYBPP3,
RBM15, CYP3A4, ENSG00000260602, RPS26P31, NARF, LINC02472, TWSG1, SLC9A4, ZMAT1, DIO3, ENSG00000280188, G3BP1, H2AC13, LOC105375781, SLC16A12, TPK1, ENSG00000259370, IFI27L2, CCNB1, ENSG00000253821, TRPS1, KRT13, LYG2, CCDC85A, NUDT16L2P,
NOB1, ENSG00000111850, RALB, AL122125.1, COPS9, FN1, LRRC70, A2MP1, SSR4P1, ARB2A, PBX1-AS1, HCN1, GPRASP3, CYB5R4, ENSG00000174840, MAP4, ENSG00000223812, MIR155HG, ENSG00000270443, ENSG00000283138, ARPC3, RAD51AP1, CIART, AC020980.1, SLC9A3,
FAM193B, LOC100422526, ENSG00000272282, PRKCZ-DT, AL592166.1, ENSG00000253978, ENSG00000237026, PKN2, TUBAP1, SELENOF, GAREM2, FAM185A, FZD4, ENSG00000263460, MATN2, ENSG00000259358, DSP-AS1, CHGB, LNCMB2, KDSR, PITHD1, LCTL, OR7E38P, SDHAP3, ZNF503-AS1,
AC092687.1, AC145207.7, GGA1, PPM1B, MIR1207, MIR588, ENSG00000280734, AC005544.1, NADSYN1, OR5H15, GRK6, AC122710.1, ENSG00000265136, COL16A1, ENSG00000249149, ENSG00000236944, PROM2, LPAR2, SOX13, MOSPD3, ENSG00000249799, PARN, ENSG00000279555, POTEE, ENSG00000253785,
CAV1, ENSG00000225947, ZNF821, LOC100418961, ELK3, ZIM2-AS1, INVS, CFAP298-TCP10L, ARSK, ALG1, AC079193.2, VXN, AC091045.1, RAP1GAP2, LOC124900333, AC068205.2, GRAMD2B, ENSG00000271109, ENSG00000248444, LINC01022, CAP2, ENSG00000242660, ENSG00000165121, DAPK3, PTOV1-AS1,
MIR6811, TMEM25, AC242426.3, MIR3682, ENSG00000277602, TRIP12, PRDX5, C1GALT1P3, PRKRIP1, ESF1, ENSG00000271949, PCNX2, OR10AE3P, ENSG00000279474, CCDC91, TMPRSS3, REPIN1, SART3, BIN2, UPF3B, MIR6126, IGLCOR22-2, LOC124904441, CBFA2T3, SLC4A7,
JADE3, VN1R64P, RAF1, ENSG00000279119, TEX56P, AC016735.1, CHMP4A, FXNP2, S1PR2, FBLN1, NETO1, POLR3A, CHLSN, DAAM2-AS1, ENSG00000237301, ENSG00000234575, CHRNA1, YAF2, ENSG00000250031, RBAKDN, CHMP5, RBPJ, GPR176-DT, SCGB2B2, IKZF5,
CENPBD1P, PIK3CA-DT, RPL34P30, ENSG00000278905, LINC02526, HSPB6, TMED3, SNORD88C, MIR4646, ZDHHC5, LOC645266, UBE2F, DCAF12L2, FEZ2, ENSG00000271099, NUTF2P6, RXRB, PTAR1, TCF19, MAST2, C3orf52, DEFB129, WDR13, ENSG00000270610, AC124254.2,
AC016405.2, PLAAT4, U8, LPAR5, TSEN2, LRFN3, NRXN1, COPB1, RBM39, ENSG00000259236, AC009137.1, MSMO1, CLEC7A, ZNF507, LOC392196, RSU1, AMACR, ENSG00000248531, RPL9P17, AC008517.1, ENSG00000226419, SDSL, BX284668.6, RB1CC1, GGT7,
UQCC4, TRDJ1, NSD1, ENSG00000283352, CTU1, SLC2A2, ZBTB17, CARMIL2, FEM1A, ENSG00000226905, ENSG00000254223, INTS14, AL449423.1, RASIP1, TRBV6-8, NIPBL, EFEMP2, ENSG00000260837, ENSG00000213159, CYB5R3, ENSG00000235945, NXF1, LMNTD2, TNFRSF21, EPHB2,
MIR6867, HADHA, RNU6-494P, SH3GL1P1, AC245014.1, LINC02245, AC120053.1, ENSG00000280316, ENSG00000228274, GNAI3, DDR1, RPL7AP8, DRC5, ENSG00000255204, ENSG00000229186, ENSG00000228015, CARF, MIA3, AC243571.2, ENSG00000250114, ENSG00000232454, PPIAP69, UBE2L3, GPRIN1, C18orf15,
ENSG00000235082, SLC9A7, CNN2, SNORA41B, AC089999.2, SGSM3, LINC02022, DCBLD1, RNU7-124P, AC006305.1, ENSG00000245281, EOLA1, CEBPB-AS1, TMC4, TTC33, KCNH5, ENSG00000255663, EPB41L1, GRTP1, ENSG00000275038, AGO4, RUBCNL, ENSG00000271499, ACSS2, RBMXL2,
RNY4P27, PCNX4, FBXO45, TNFRSF13C, CLVS2, LOC124900399, RPS27AP1, ZSCAN31, ZNF324, STRADB, SCAMP5, ARIH1, LOC100130357, ENSG00000176998, MIR4262, SLC13A3, LINC01692, BHLHA15, IGKV1-12, ADAMTS13, LAGE3, HLA-DQA2, AL355810.1, CNOT4, NGF,
MAP3K12, MAP3K13, TEX12, CSNK2A1, MYL2, LINC01874, KPNA2, ENOPH1, VWA3B, SAA2, ABCA7, NAA50P2, ADGRB1, ENDOD1, PEBP1, SPRR4, RGS10, WDR5, ACTA1, HERC4, RNA5SP207, UNC93A, EIF4EBP3, SUPT16H, PPP1R14B,
GRIN1, PKNOX2-AS1, ENSG00000257303, AC004232.1, TRAPPC13, ENSG00000253841, PGBD1, ENSG00000266441, GTF2E2, LINC02665, AC091729.2, FUBP3, AQP4, ENSG00000227492, ENSG00000213703, ABCG1, TOMM40, PAQR9, CABLES1, AGR2, HR, AC124066.1, MIR4287, ENSG00000276332, ENSG00000226659,
ENSG00000266648, PRSS1, TOX2, NUDT4, BLTP2, ENSG00000259712, ANTKMT, TSR1, ENSG00000267241, RPL26P13, ENSG00000279841, LINC02371, ENSG00000262271, EXOC4, ENSG00000224441, RNU6ATAC42P, ENSG00000259781, ORC4, C1S, ENSG00000279372, FOXE1, AC092119.2, SLC4A3, GDF15, LOC105370947,
SSRP1, ENSG00000251357, LINC01142, CARD8, RNF44, RNU7-195P, FDFT1, TBX3, ENSG00000254706, AL117332.1, ALG13, ENSG00000225739, SLIT3, PTPN3, BRIP1, MIR3194, SNRPA1-DT, PSMB8-AS1, IGHEP1, SNCA, ENSG00000259251, RNF182, ENSG00000224185, CGB1, ESYT2,
PRAC1, ENSG00000225138, DENND4B, LINC00426, RPL23AP6, AQP4-AS1, FAM241B, AC007347.1, REXO2, ENSG00000280916, HLCS, ENSG00000249092, FRG1CP, FADD, ADRA2C, AF064858.3, MIR548Z, NECTIN1-AS1, SPOCK1, ENSG00000226477, KATNA1, ENSG00000280446, ENSG00000249363, BX005019.1, PPM1G,
LINC02614, OR7M1P, TM7SF2, LINC00339, LINC00885, KSR2, HDAC7, CD200R1L, MFGE8, SNORA16A, LINC00871, LEFTY1, SLC38A4, ENSG00000235581, PAK6-AS1, LTO1, SCARNA13, MSANTD3-TMEFF1, DNAJA4, SPRED2, KMO, ZNF165, LINC00906, ENSG00000235924, FAM86GP,
SEZ6L2, MAP3K9, CLDND1, EEF2K, FENDRR, GALNT1, ENSG00000259080, RPL23AP26, ANKRD33, ATP5F1C, EFHD2, PPP1R3A, CTBP1-DT, SNORA7A, ABHD2, ENSG00000272663, MAML3, ENSG00000239911, SLC12A1, GREB1, TMEM242, PIGQ, TPRA1, ENSG00000228601, IGHV1-67,
LOC339966, RNA5SP328, MRPL15, ENSG00000253465, UBE2CP2, TCF23, AC004597.1, ZNF205, MCUR1, SGIP1, CD63-AS1, TYMS, TUBB2A, AC027763.2, AC024337.2, GEM, KRT18P55, FAM161A, RBM19, APOLTP, MIR30D, B9D2, MDH1B, BORCS5, RN7SKP286,
SNORD37, SNORD1B, SYTL1, GALNTL6, SMYD1, ILK, PRKAR1B-AS2, Z97652.1, LINC01395, THOC5, AP002433.1, GSDMB, SV2B, MIR4667, DLL4, AL359711.2, ENSG00000267623, GRSF1, MIR4432HG, SCUBE2, ENSG00000240869, ANKRD63, ADAMTSL1, RNU2-50P, GDF10,
MECOM, ENSG00000279073, UBIAD1, ENSG00000229436, MAGEB2, SYNM, MIR659, TBC1D9, IGF2, IGLV9-49, RIN2, ADAMTSL4-AS2, GALNT18, ENSG00000238165, FAM131B-AS2, MARVELD1, S100B, ENSG00000250025, PDE2A-AS1, C1GALT1C1, RNU6-435P, SPRED3, ENSG00000258620, DQX1, AC233992.3,
RPL26P12, RBM22, LDB2, SNX32, LOC100419830, CERT1, AC084824.5, MFSD2B, ENSG00000234107, IL12A, THAP9, TMEM198B, TBX5, RAET1G, AC108868.2, AC002428.1, LOC124900202, RN7SL809P, AL606760.2, ENSG00000183022, RAB11FIP5, LAIR1, POLR1G, HDAC5, ENSG00000258513,
PCLO, AL138760.1, TMTC4, RPL37P6, SRPRA, DTNA, BLOC1S2, ENSG00000272994, ENSG00000267355, ENSG00000248955, ENSG00000250573, TBC1D24, FOXN3-AS2, ENSG00000283511, KDM5C, MIR4689, ENSG00000257599, IGKV1D-43, SCP2, BTN3A1, C17orf107, LOC100506274, ENSG00000183586, FKTN-AS1, MS4A18,
RPL17, ENSG00000279476, ENSG00000196096, ZNF516-AS1, ENSG00000226342, RLIMP3, RUVBL1, AC091887.1, SBNO2, BMPR1B, SNORD2, ENSG00000237389, AP2M1, AL162253.1, ZNF717, ZSCAN29, ZZZ3, LOC101927793, KRT18P27, TRAF3, SRRM4, SIX3, ENSG00000250666, ATP1A4, ENSG00000227198,
ENSG00000228065, CIB4, MYH2, DBR1, TMEM272, DGAT2-DT, KANSL2, ENSG00000259121, ENSG00000145979, AL360012.1, DNM3, ENSG00000249412, ACSL5, SULT1C4, LOC105372253, PDE8A, RNA5SP333, KIAA2012, NEURL3, LOC124902108, ARPC1AP1, IRAK2, MIATNB, IDH1-AS1, SMKR1,
RN7SKP174, RPL36AL, ACAD9, AC020743.2, ENSG00000244331, HAR1B, ENSG00000270620, ITPRID1, ROGDI, AC123786.1, TTC39C-AS1, AC018653.1, SASH1, AC015795.1, ABCC12, NCAPH2, ENSG00000255966, AC007881.3, HSH2D, ENSG00000280675, SNORA13, RSPH1-DT, AKNAD1, ENSG00000225347, ENSG00000226783,
AL355075.1, TEX41, ARHGEF9, TIMM22, AC026367.3, TMEM74B, C5orf46, VGLL3, AC009779.5, EOLA2, LINC01015, CCDC179, RPS15AP28, NIM1K, PRPF6, ATF4, RAD51C, AC015712.1, KLF2-DT, AL157359.1, STAU1, CBL, ENSG00000273894, ZNF765, AC005332.2,
ENSG00000270437, ZFR, CHI3L1, EDRF1, WFS1, ENSG00000241539, NBPF15, BTNL3, SNHG33, RHOBTB3, SSB, PSG5, ENSG00000258491, CYP3A5, RNU6-1236P, ENSG00000279097, AC022916.1, ENSG00000254786, ENSG00000237888, GSG1, AC004930.1, MAP2K1, ENSG00000227195, ENSG00000283117, FAM86LP,
PAWR, SEC14L2, RHBDF2, PITRM1, AC025165.5, LOC124900285, SLC39A7, GGCX, ENSG00000238164, SEPTIN7P11, MIR665, ZNF892, GSS, RNU6-790P, CD36, MIR199B, ENSG00000270494, RNU6ATAC12P, FNIP1, AC003681.1, KRT18P13, MIR3616, TAB2, RPL37P17, TOMM20P2,
DCTN1-AS1, ENSG00000226038, OR7E46P, RP2, SUGT1P4-STRA6LP, RN7SKP68, ZFP69, COL19A1, ENSG00000276109, ITGB3, TMEM252-DT, NUDCD1, GRIN2B, ENSG00000224273, FBXL16, ENSG00000283366, LIMK1, SPECC1-DT, RN7SL692P, PPM1E, FCRLA, ADAMTS18, AC027117.1, SLC25A3, AL807752.2,
AASS, GABRG1, RIDAP1, ENSG00000242255, AC078846.1, AC093732.2, ZNF574, TARID, PPP2R3C, ENSG00000249828, HES6, SMARCA2, FAM204CP, ENSG00000258881, AFAP1, POLR1C, PSMG3-AS1, MIR4690, AP1G1, MTMR12, ENSG00000270204, KCNN3, MIR760, PDLIM5, TLE5,
TCP11L2, ENSG00000255222, LINC00689, TMED8, SSBP1, SUV39H2, NSUN7, SSH3, ENSG00000237530, ENSG00000260157, MIR6809, ZRANB2-DT, CCDC51, ACTR1A, PSMB3, COX17, KRT18P35, TPCN1, PITPNC1, PTGFR, KCTD13, AC002310.4, ENSG00000236643, MAPK6-DT, ENSG00000237360,
ENSG00000237118, SLC6A12, GUCA1A, LINC00479, ENSG00000230418, SPMIP6, STPG3-AS1, MIR9-3HG, AC138393.3, ENSG00000274024, MLLT6, IQCH-AS1, ABCF2, AC108676.1, ANAPC7, BTAF1, TXNDC17, STMN2, AC079907.1, CHCHD5, AC109492.1, CRAMP1, ENSG00000231170, LINC01259, FNDC5,
ENSG00000261884, EXO1, LOC112268270, TAF8, EXOSC7, AC022182.1, RBP4, LHX2, WNK1, RRM1, ACP3, ENSG00000228098, ENSG00000224331, UBE2QL1, DPP9-AS1, ENSG00000268992, LEF1-AS1, NPR2, VAPB, TRBC2, SAMTOR, SYNE1, ZNF677, AP001505.1, SPRING1P3,
RPL36P15, ENSG00000232687, KCNH4, ENSG00000166984, MICAL3, AP001432.1, LRRC52-AS1, ZDHHC18, AC011472.3, KLHDC2, LOC101928994, MIR4285, HMGN2, CSF2, COTL1, FZD4-DT, FGF5, NAPA, MRPS21P7, ENSG00000232875, PLK2, C19orf25, PSKH1, AL365436.2, SNHG12,
MIR6864, RN7SL126P, ENSG00000228252, PRXL2C, EIF3M, ZNF789, HRH1, ENSG00000213763, AC100791.2, AC010205.1, VTRNA1-1, ENSG00000261864, ENSG00000177776, B3GNT2, MIR7848, TRBV4-2, ENSG00000267775, MIR130A, UCHL1-DT, IQCE, KIF2C, AP001160.2, FAAP24, AC011990.1, RN7SL824P,
LOC124904802, NOX5, TBC1D32, AC009487.3, ZNF564, ENSG00000253823, RPL10P3, ENSG00000256594, ENSG00000256632, IRF2, ENSG00000234311, ENSG00000235289, TMEM139, BCAN, LINC00513, LOC100288510, LOC101929488, ZNF169, SDC2, C9orf72, AL356488.2, TTC19, CACNA1B-AS2, DLG1, WFDC2,
AL357033.3, CYSLTR2, ENSG00000224723, CAPNS1P1, AC015911.9, PIGP, PRKCH, TNIP1, CHKA, BARHL2, SDHD, TMEM94, NOS1AP, TSN, ENSG00000232809, CEACAM8, ENSG00000278982, MIR7160, XRCC1, ENSG00000270371, ENSG00000249649, TRNP1, PIEZO1P1, IRF2BP1, SNHG11,
AC133552.5, ENSG00000260682, AC025810.1, PJA2, ENSG00000273484, AL356489.1, ENSG00000233216, LINC02213, AC079610.1, USP46, VAMP5, ENSG00000228665, ING3, ZNF3, PPM1D, DNAJB1P2, SENP5, RNU6-1306P, RN7SL127P, ENSG00000256721, ENSG00000228510, Z82249.1, RN7SL141P, ENSG00000249738, PTPRE,
ENSG00000234206, AL133553.1, LINC00867, ARL5AP3, OXNAD1, ZNF561, PEPD, FPGT-TNNI3K, ENSG00000259130, ST20, SNHG5, INTS6L-AS1, HIF1A, ERO1B, SCML4, PLCD4, KHDRBS3, DUX4L34, ENSG00000266933, FLACC1, PANK2, SH3PXD2B, AP001094.1, TMEM121, MAP1LC3A,
ENSG00000228404, CDC37, AC015911.2, PTPN20, CDR2-DT, RN7SL174P, BPIFA2, SLC25A5-AS1, C7, AC005519.1, SERTAD4, OR4G11P, PTPRM, ENSG00000232196, SLC43A1, ZNF160, RAB27A, MIR6715A, AC104662.2, MAPKAPK2, GADD45B, TDG, ENSG00000269842, AARD, AL359232.1,
CEBPZOS, TCEAL3, RNU6-795P, ENSG00000228703, ENSG00000214264, SLN, COX7A2L, CDK16, TGIF2, RNU6-925P, AMDHD1, MAP2K5-DT, ENSG00000243981, AWAT1, ENSG00000279164, FRMD5, EFCAB12, RNU7-87P, ZNF444, ENSG00000273259, AL135878.1, HECTD3, LINC02454, IMPACT, AL110504.1,
CCDC71, ATP5F1B, ENSG00000236603, YARS2, ENSG00000259678, LINC01978, ENSG00000229931, ENSG00000253720, AWAT2, CCDC149, FLG-AS1, LCMT1-AS1, AC009090.3, RPS6P11, ZNF774, RN7SKP263, SLC2A11, HEXIM2, CTSH, MPHOSPH8, JMJD6, ENSG00000215909, ENSG00000259843, AC087289.5, ST18,
PRR23A, AL391069.3, RNA5SP240, ENSG00000225531, STXBP3, AC034114.2, FAM234A, SYCN, ENSG00000248105, RN7SL444P, ENSG00000280217, OR52R1, MFSD6, FAM89A, AC112907.3, SNX25, ENSG00000253480, ENSG00000248569, SLC26A9, RNU7-41P, LINC01255, ENSG00000283277, RNU6-1187P, P4HA1, ENSG00000227097,
FANCD2, RNASEH2B, ENSG00000254924, PGAP1, ENSG00000260944, FAM110B, GCNT1, C5orf15, RAB3D, S100A10, ENSG00000249028, NGLY1, FGFBP1, CCDC93, LOC100130177, DYDC2, LELP1, DYRK3, HOGA1, VPS37D, KCNN1, KIAA0513, AC010997.5, KIF2B, KLHDC7B-DT,
LOC124900256, AC012574.1, RCE1, SPART, RNF126, ENSG00000264000, ENSG00000213080, GPM6B, RNU7-54P, ENSG00000226595, ENSG00000273046, MAP3K6, AC073525.1, PEF1, CYC1, IQSEC1, STK32C, ENSG00000213549, CC2D1A, BCL11B, LOC124900245, ENSG00000235151, SPATC1L, ENSG00000271380, KRTAP20-2,
ENSG00000231622, IRAG2, ENSG00000229989, RC3H1-DT, ZNF324B, AC133550.3, PLA1A, LOC100533643, C8orf48, AZU1, SNORD18B, HELQ, LINC01487, PRDX5P1, ENSG00000283529, SSH1, CRB2, ALKBH3, LINC03066, ENSG00000213486, LY9, MCEE, UNC13D, EIF2B4, ENSG00000270902,
ENSG00000245694, ENSG00000269303, RUNX2, ABLIM1, NDST3, OR4K1, ENSG00000238041, IRAK3, KIFBP, PAF1, ELF3, ENSG00000225169, ENSG00000279923, EBF4, NIT2, ASGR1, CALHM2, LINC01572, ENSG00000248336, KRTAP6-1, RPL36, RGMA, RN7SL82P, AC010319.4, MKRN3,
AL035250.1, LINC03021, SFXN1, LINC03062, NR2C1, ATP10A, KCNB1, MEI1, ENSG00000232916, RPS12P29, AL078612.1, ASPA, ITPRIPL2, RPGR, ABTB1, ENSG00000250890, DRICH1, KIF23-AS1, ENSG00000231694, LOC105372266, ENSG00000273340, PORCN, SEMA3B, RNY4P19, EPN2-AS1,
MIR34AHG, BAIAP2L2, FKBP3, GLB1L, ENSG00000231802, ENSG00000277966, IGLV2-8, ENSG00000275787, ENSG00000239641, RNA5SP24, DDX27, CTSW, NCOA1, FANCA, BCAR3, ENSG00000180867, MTATP6P13, PEBP4, LINC02875, SELENOP, PDGFB, ENSG00000280156, ENSG00000279135, ENSG00000252839, GABRP,
HERC6, ENSG00000213964, UTP4, CAMK2G, CRTAP, ENSG00000270705, ENSG00000250061, ENSG00000236888, ENSG00000219149, ENSG00000237797, ENSG00000249068, NOL12, RPL21P87, LINC00517, SRD5A2, PHF21B, GZMM, AF235103.1, AC003991.1, SNORA65, ENSG00000213078, THEM5, DEGS1, LRRC14B, ETV2,
ELL, LINC01053, LOC105375875, DUOX1, AC092332.1, THOP1, MIR3183, CASP8, COL15A1, RAC1, TMEM177, ENSG00000226859, NDC1, PNPLA6, SOSTDC1, TOGARAM2, LOC124902013, ENSG00000224971, LOC645482, NUDT1, MMP24OS, SNRNP70, SRI, FARS2-AS2, CHMP1B,
AC008686.1, AL645608.1, TXNRD1-AS1, LINC02633, GAD1, CTXND1, RNU6-19P, MS4A1, ENSG00000229204, PITX3, TEX2, ENSG00000232175, TSHR, RNA5SP198, ZNF750, AC006272.1, KDM6B, ENSG00000240790, LINC00973, CD58, INTS3, ENSG00000235214, SMAD9, ATF7, AC009831.1,
KIRREL1, AC007100.1, RPS17P16, LOC101928107, ENSG00000225695, TMEM216, GUSBP1, RANBP17, RPS27AP3, LINC01591, GSAP, NCOA3, AC114781.2, SRGAP3-AS4, CGGBP1, WDR87, TSPAN13, KIAA1328P1, IGHV7-4-1, EIF3I, AMFR, RIMS1, AL137802.2, AL513542.1, ENSG00000249249,
TJP3, KRTDAP, SGK3, TENT5C, KPNA6, ZFHX3-AS1, RPL5P14, AL353801.3, OTP, PPP2CB, AIF1L, ENSG00000268379, RNF128, NPY, NOTCH2P1, ENSG00000274903, CD163L1, TFPI, NFIA, PLD3, AKAP2, ENSG00000232098, AP001469.2, ENSG00000233347, RNF183,
HEATR5B, TMEM167A, KMT5AP3, ATP1A3, TSPO, UQCRH, ENSG00000279632, DYRK1B, TDRD3, MAP3K10, ZC3H12D, CA7, ENSG00000224415, ENSG00000258457, TOMM7, RN7SL43P, POLK, AC013356.2, SDR16C6P, MIR4492, PSAP, TTI1, ABTB3, AC027801.4, AC022929.2,
DLD, CPED1, ENSG00000279628, LINC02221, GACAT3, CLDN25, AC007922.1, TP73, LOC124900242, GNG12, SCMH1, SMIM29, AC009403.2, RPL31P11, SNORD28, CUL3, ENSG00000233473, MEIOSIN, WASF2, SPATA22, RUBCN, FSD1L, TRO, SMPD4P2, OR7E111FP,
CPSF4L, AL122035.1, SH2D6, RNU2-17P, ENSG00000232823, SP2, ENSG00000267618, GDAP2, ENSG00000249212, LINC00494, AP003066.1, ENSG00000270614, FAHD2B, AC010735.2, UBAP2, MIR4292, ENSG00000268107, NUDT19, TRAJ7, ENSG00000257951, ENSG00000213197, IPMK, AL139420.2, RNU6-789P, CENPL,
NDNF, MIR4725, MRPL48, ENSG00000176243, EGR2, TUBA8, ENSG00000182625, FAM229B, SCAI, ANAPC11, ENSG00000234036, GDAP1L1, GPNMB, RPL13AP2, ATP6V1G1P2, LOC124901990, CEP192P1, MIR4795, CHKB-CPT1B, ENSG00000250914, APCDD1, SEMA4A, REEP6, ENSG00000234907, NTMT2,
AC024270.3, LSM14A, ENSG00000233998, ENSG00000202360, DLGAP1, PLCXD2, THAP10, LOC105371508, AL138900.1, ORAI3, KMT2C, CSP2, ENSG00000251279, HPX, STMND1, RPL7P17, ENSG00000278942, PGBD5, ENSG00000279539, ENSG00000253338, AC034102.7, CRTC3-AS1, DCAF8, LOC124900411, ENSG00000233438,
DPF2, SLC25A36, MYEOV, SPATA21, PTH1R, G2E3, ENSG00000217372, KCNK12, ENSG00000227255, GXYLT1, ATP5MFP1, AC010761.2, FETUB, IARS1, ENSG00000241607, ENSG00000257539, ADAMTS19, ENSG00000259342, METTL25, ENSG00000236617, ENSG00000261071, AC005746.1, KLHL31, PRICKLE2, IRX3,
ENSG00000278621, KRT17, AL356756.1, AC007423.1, ENSG00000263293, TMEM178A, AVPR1A, UTP15, SEPTIN8, NOSTRIN, ENSG00000217314, AP003472.2, DDC-AS1, PEA15, ATP23, MGAT5B, PARS2, AC009269.5, RNF130, RPL37P9, LOC101926964, AC004825.2, USP4, OTUD6B, KCNMA1,
BZW2, PPP2R5E, ENSG00000277502, CSNK2A2, ADK, BRIX1, DOP1B, ENSG00000250039, OR4X7P, KCNJ5, ENSG00000234356, PRKDC, ATP6V1G2, AC087893.2, ENSG00000241641, SOD2, ISCU, RPS15AP12, MIR550B2, ENSG00000215317, IGHVIII-76-1, AC087742.1, ENSG00000230658, AC068724.1, DEK,
EPHA1, ACTR3C, DERL1, RN7SL336P, TOX-DT, RPL17P47, CINP, LOC100288637, MIR6868, ENSG00000213157, HIBCH, 7SK, TESMIN, ENSG00000258493, METTL5, FTSJ1, AC079760.1, H2BC6, ALDH1L2, ENSG00000280251, HMBS, ENSG00000266969, LRRIQ3, TMEM60, LINC01121,
SNORD11, ENSG00000228169, AC021439.1, RNF6, MIR6816, FRMPD2, CALR, LINS1, COL5A3, EMB, BCL2L12, ANKHD1-DT, FBP1, AP000879.1, AL451069.2, CNDP2, CACNA2D1, ENSG00000224321, LOC124904965, LCE3B, KRT23, SLF2, LCMT1, RFX6, MIR6090,
AC087627.1, SLC30A7, PON3, FUT3, ENSG00000249786, ENSG00000213530, RNF224, ETHE1, CPVL-AS1, LINC01823, SETBP1-DT, WFDC8, IL21R, C19orf53, PURA, ZNF385B, DNAJB9, TRAPPC2L, AC022679.2, ZKSCAN8, ING4, ZNF354B, AC008395.1, NFATC2, CCDC71L,
ALG10, PRICKLE3, NEUROG1, AL356019.1, GDF9, FBN3, LOC100130612, CDH6, C1orf56, DNA2, ENSG00000237643, LSG1, LINC01249, APP-DT, TMEM250, ZNF273, AL353052.2, RN7SL634P, LOC124900560, ARRDC3, ENSG00000250705, ENSG00000236939, ADAMTS16-DT, TFF1, ENSG00000271318,
ENSG00000257985, RNA5SP209, PTGIR, ARHGEF3, LOC107985532, ENSG00000275069, GNLY, ENSG00000253535, TVP23A, ISY1, ENSG00000248878, PSMD9, FOXD3, NLRC4, TOR3A, UBR7, AC008808.2, RNU5A-1, ENSG00000267120, ENSG00000278181, NICOL1, ENSG00000158482, TMEM191A, AL357673.2, ENSG00000224222,
C1orf87, FAM193A, MYCBP2, AC015727.1, ENSG00000267140, AC103739.1, ZBED3-AS1, ENSG00000139656, SSX2IP, NACAP6, ENSG00000167774, POM121C, FAM86HP, ENSG00000251026, ENSG00000266824, BTF3, SMARCE1P3, MEIS2, ENSG00000264300, TLE3, ADAM11, THYN1, DDX53, IFNAR2, MINDY4,
RNF38, LINC02318, SMIM19, CDCA7, ENSG00000255508, TNFSF8, SERPINB9, ABR, RPS10P6, TMEM65, DUX4L26, ADNP2, ID1, ENSG00000227838, LINC01411, LINC02139, ANKRD2, MTCYBP27, AL159153.1, ACTG1P14, SATB2-AS1, C10orf90, IGHD3-16, KRT19, AC006115.1,
AC027343.3, SFXN3, AC005280.1, MIR7158, AL583722.2, ENSG00000262222, IPO7, LZTR1, CERKL, ENSG00000230240, CRB1, DTYMK, ZNF571-AS1, RN7SL23P, MCEMP1, CRYZ, TBC1D13, ST7L, ZNF25-DT, ENSG00000279638, LINC01743, PLEKHG6, TENM2, BGLAP, AL031663.3,
ENSG00000275134, SPIB, AL391422.2, AC067930.3, AC103993.1, SCARNA2, RNY1P12, ENSG00000231004, MIR451B, ENSG00000244361, TIMM23B, AC009127.1, AC243654.3, PACRG-AS2, TEX30, AL451081.1, KPNA4P1, GM2A, DHX29, GREM1, SNORD114-31, ZSWIM1, ARHGEF2, AP000424.2, STIM1,
ENSG00000215477, RPL7AP47, YARS1, PSIP1, KCNIP2, LINC01448, STK33, ENSG00000250432, CILK1, HM13-AS1, Metazoa_SRP, CEP104, RASGRP1, SH3TC2, CENPP, RNVU1-28, SSBP3P5, PIGO, Z82244.2, OR7E105P, EXOC1L, AL731571.1, MRPS22, KMT2B, AC011824.1,
ENSG00000213612, USP5, LPAR3, DSEL, HSPA7, RMDN1, SNORD36A, TRPC4AP, KRTAP5-5, AF064860.2, JCHAIN, DTX1, DPYD, AP001625.2, ETFA, ENSG00000255563, MIRLET7IHG, AC245452.5, GFOD2, MAP3K15, PIAS4, SRSF6, ENSG00000256927, RPS27AP4, ZNF277-AS1,
ENSG00000259180, RNA5SP434, ENSG00000283342, CYP11B1, ENSG00000213735, OPALIN, TMEM41B, ZNF732, GPLD1, EMSY, AL121829.2, ZNF711, MFF, CHCHD7, ENSG00000251518, WASHC4, XTBD1, ENSG00000230035, ENSG00000224505, SLC38A5, ENSG00000270258, RASGEF1A, MINK1, LINC02352, AL365273.1
